split hand-foot malformation 4
Homo sapiens, Rat Genome Database disease ontology annotations

A split-hand/foot malformation that has material basis in heterozygous mutation in the TP63 gene on chromosome 3q28.

Identifier: DOID:0090023
Synonyms: SHFM4
Parent terms: is a autosomal dominant disease; is a split hand-foot malformation
Evidence codes: EXP inferred from experiment; IAGP association of genotype and phenotype

Genes annotated directly (1):
- TP63 (tumor protein p63): EXP from CTD PMID:16688749; IAGP from ClinVar; IAGP from OMIM; 9 more
